Organism: Rattus norvegicus
Source: Rat Genome Database, Mammalian Phenotype annotations

Genes whose perturbation gives this phenotype (2):
- Abcc6 (ATP binding cassette subfamily C member 6): PMID:28111129
- Dpp4 (dipeptidylpeptidase 4): PMID:19327106

Phenotype: increased circulating phosphate level
abnormally high concentrations of phosphates in the circulating blood
Identifier: MP:0001566
Synonyms: hyperphosphataemia; hyperphosphatemia
Parent terms: is a abnormal circulating phosphate level; is a increased phosphate level; is a increased circulating mineral level
